Organism: Candida albicans SC5314
Source: Gene Ontology annotations
Aspect: cellular component
Evidence codes: IBA biological aspect of ancestor; ISS sequence or structural similarity

Genes annotated directly (7):
- PRE10: part of, ISS PMID:10700377; IBA
- PRE5: part of, ISS PMID:10700377; IBA
- PRE6: part of, IBA
- PRE8: part of, IBA
- PRE9: part of, ISS PMID:10700377; IBA
- PUP2: part of, ISS PMID:10700377; IBA
- SCL1: part of, IBA

GO term: proteasome core complex, alpha-subunit complex
The proteasome core subcomplex that constitutes the two outer rings of the proteasome core complex. An example of this component is found in Mus musculus.
Identifier: GO:0019773
Parent terms: is a intracellular protein-containing complex; part of proteasome core complex
